regulation of transport
Saccharomyces cerevisiae S288C, Gene Ontology annotations

Any process that modulates the frequency, rate or extent of the directed movement of substances (such as macromolecules, small molecules, ions) into, out of or within a cell, or between cells, by means of some agent such as a transporter or pore.

Identifier: GO:0051049
Parent terms: is a regulation of localization
Regulates: regulates transport
Child terms with annotated genes: regulation of phosphate transport (5); regulation of endocytosis (31); regulation of nucleobase-containing compound transport (6); regulation of lipid transport (15); regulation of intracellular transport (33); regulation of transmembrane transport (19); regulation of monoatomic ion transport (7); regulation of secretion (9); positive regulation of transport (59); negative regulation of transport (18); regulation of protein transport (21); regulation of vesicle-mediated transport (34); regulation of peptide transport (5)
Aspect: biological process
Evidence codes: IEA electronic annotation

Genes annotated directly (1):
- YPK1 (serine/threonine protein kinase YPK1): involved in, IEA

Further genes annotated to more specific terms (118):
SLY1 AKR1 NCE102 CSE1 SKM1 CLC1 SPC2 TUP1 ROG3 CDC34 NUP145 SYP1 KEL2 SEC13 HRT1 ECM22 GSP1 SAP155 PHO87 UBP3 AFT2 SCD5 SFH5 SAR1 RHO3
SLT2 ALY1 SEC6 SAT4 SKP1 UBR1 RGC1 LDB19 CBK1 EMA19 NPR1 AGP2 SEC1 CRZ1 REA1 PRK1 SUT1 SED5 RVS167 KIN1 CDC53 BRE5 CLA4 HAL5 UPC2
CUP9 FKS1 RHO1 NUP192 RSP5 CDC42 SEC31 SKS1 SFK1 SEC24 SKY1 TOR2 PHO90 NOG2 RAD6 GYL1 OPT2 YCK1 GLC7 BUL2 AFT1 SUT2 SGF73 PHO91 FUS3
SAP185 RVS161 STE24 SWF1 SCS2 BUD14 FPK1 ERV14 ASK10 SEC23 ROM2 POR1 FMP46 SLG1 PIK1 GLE2 MDM30 KAP95 YCK2 GEF1 DFM1 KIN2 RCF1 SNG1 TUB2
PHO85 VPS45 ROD1 ALY2 RIO2 KEL1 BUL1 NUP100 STE20 GRR1 PHO86 ISW1 CYC8 YHL008C SPS18 HRR25 AKL1 ARK1
